# TCF24 (transcription factor 24)

Organism: Homo sapiens
Source: ChEA3 tissue library, pancreas
Content: genes co-expressed with the factor in samples of this tissue

Co-expressed genes (300):
RPL21P1, RPL21P18, ATP5F1EP2, COX20P1, RPL21P127, RP11-407P2.1, SPRTN, C14orf39, RP1-102E24.1, RP11-288E14.2, RP11-383G10.3, TSACC, RPS14P8, RPL21P8, RPL23AP57, NPM1P22, RP11-169K16.8, RP11-16F15.2, RP11-114H7.1, HSP90AA4P, RPL5P1, RP11-613M5.2, RP11-274E7.2, PIN4P1, CTD-2158P22.1,
RP11-777J24.1, MED21, PSME2P2, RP11-400K9.1, RPL21P131, DPH6, RP1-228H13.1, RPL5P24, RP11-734J24.1, NME5, RPL7P8, RP11-701I24.1, RP4-765C7.2, RP11-38C17.1, CTD-2550O8.7, RP11-330L19.2, RPL21P111, MRPL30P1, SIRT4, RPL17P33, NPM1P48, SNRPEP2, TMSB4XP4, SNRPEP5, HSPE1P8,
RPL31P7, HMGN2P4, GYG1P1, RP11-1029M24.1, CTD-3035D6.1, NPM1P5, ATP5F1AP3, MRPS36P1, SRR, RPL7P37, TIMM17A, AC093106.4, AC022182.2, RPL5P22, RPL5P9, CNIH4, RP11-267J23.1, RP11-346D6.4, AC006386.1, AC012005.1, SNRPE, RP11-114H23.3, TIGAR, CKS2, GLMN,
RPL23AP65, RP5-864K19.6, RP11-640N20.6, RP11-420H19.3, MRPL35, RP5-882O7.4, FTLP3, RP11-307P22.1, RPL7P24, RPL17P25, TMSB4X, SRRM1P2, TAS2R14, CTD-2267D19.4, CACYBP, RPL7P33, RPL5P6, RP11-731J8.1, HACD1, RP3-476K8.4, RP11-483K5.2, RP11-643G16.4, LDHC, AC007679.1, CFAP299,
CDK7P1, RP11-248J23.5, RP11-51O6.1, RP11-48B14.1, RPL21P7, ARSK, RP11-166B14.1, NPM1P18, RPL17P26, RP11-553N16.1, PPIAP31, RP11-713C19.2, HSPE1P4, NPM1P34, RP11-438P9.2, VCPKMT, CTD-2501B8.5, S100A5, RP11-646D13.1, RPL7P6, RPL7P56, RP11-79P5.10, PPIAP21, RPL21P17, MYL6P5,
CNEP1R1, RP11-234B24.6, PPIAL4F, MRAP, RP11-395P16.1, ATP23, RPL5P3, RP1-273G13.1, PPIAP2, RP11-345J4.5, RPL31P33, RP4-545C24.5, PSMC6, RP11-744D14.1, CDKN3, SDHB, CTB-167G5.3, CACYBPP2, RPS6P25, FAAHP1, RP11-215A21.2, RP11-92K2.2, RP11-270C12.3, RP11-630I5.1, SUMO1P3,
SLC66A1LP, RP13-585F24.1, RP11-144L1.8, RP11-977G19.10, RPL17P2, RP11-325L12.3, BANF1P3, BRMS1L, AC073465.3, RPL5P5, FTLP5, RPS3AP49, AC009120.8, TIPIN, HDAC8, PSMA3, H2AZP3, RP11-339A7.1, CHAC2, NPM1P35, RPL7P20, RPL7P47, RP11-555K12.2, RP11-451M19.2, AC017083.2,
SLC25A5P2, HAUS1, MYCBP, RP4-778K6.1, RP11-959F10.4, RPL21P28, CARD17P, RP11-615I16.1, RP11-151F5.2, C6orf52, AK5, AC069154.4, RP11-196I18.3, EEF1E1, CDKL3, DUSP12, RP11-112N19.2, RP11-118H4.1, RP11-85G20.1, RPL23AP61, RPL7P44, RP11-343H5.4, AC009414.1, PIERCE1, EIF4A1P9,
ARV1, PSMB3P2, CCDC28A-AS1, HCN1, NPM1P24, TFB2M, PRH1, NDUFV2P1, TRIAP1, PPIAP6, HSP90AA2P, RP3-461F17.3, S100A11P2, GTF2H2C_2, RP11-64K7.1, C1orf56, RP11-115A15.2, FAM216A, RP11-435F17.1, AC018738.2, RIDA, AC005251.3, RPL7P32, RBM8A, CTD-2090I13.3,
RP11-509M23.1, UQCRFS1P1, NPM1P21, GPN3, RP11-312J18.3, PSMA2, RPL7P13, AC007383.6, ZNF23, RPL23AP97, MRPL13, PSMD10, TAF9, PPIAP33, NPM1P9, MAGOHB, SNX7, AC013262.1, RP4-595K12.2, AC096664.1, C14orf119, COA6, RP11-134E15.2, ECE2, RP11-416L21.1,
TMEM69, AK6, STARD6, PSMA5, RPL7P38, RP11-269M20.1, MPHOSPH6, SRP9, CFAP300, RPL5P29, RP11-264F23.1, RPL15P4, ATP5PB, PPID, RP11-7G12.1, NOP16, RPL23AP15, PSMC1P4, BCKDHB, RP11-26H16.1, RP11-83J16.1, SNRPEP3, RPL9P32, EIF4A1P4, ERCC8,
AC104297.1, RTN4IP1, RP11-330L19.1, RPL13P12, LDHAP4, MRPS22, RP11-33A14.3, RP4-635E18.9, RPL23AP96, H4C12, RP11-627K11.1, NOG, PTRH2, RPL7P41, EIF4EP2, CYCS, ZNF177, KIF4B, KCNRG, RPL21P11, RPL5P35, ATP5PBP6, RPS3AP47, RPL3P2, BX255923.2
